Organism: Drosophila melanogaster
Source: Alliance of Genome Resources disease annotations
Evidence codes: IEA electronic annotation

Associated genes (1):
- Ankle2 (Ankle2): implicated, CEA (Ankle2<A>|PBac{UAS-hANKLE2.L573V.FLAG}unspecified) PMID:31735666; CEA (Ankle2<A>|PBac{UAS-hANKLE2.G201W.FLAG}unspecified) PMID:31735666; CEA (Ankle2<A>|PBac{UAS-hANKLE2.Q782X.FLAG}unspecified) PMID:31735666; 7 more | implicated via orthology, IEA based on ANKLE2 (Hsa), ankle2 (Dre)

Disease: primary autosomal recessive microcephaly 16
A primary autosomal recessive microcephaly that has material basis in homozygous or compound heterozygous mutation in the ANKLE2 gene on chromosome 12q24.
Identifier: DOID:0070289
Synonyms: ANKLE2-RELATED CONDITION; MCPH16
Parent terms: is a autosomal recessive primary microcephaly
